Relations of Homo sapiens H2AC12 in curated interaction databases, through Pathway Commons

H2AC12 interacts with ACE2 (BioGRID) [PMID 36057605]; ACTC1 (BioGRID) [PMID 30890647]; AGR2 (BioGRID) [PMID 30575818]; ANKRD31 (IntAct/BioGRID) [PMID 30021884]; ARAF (BioGRID) [PMID 29777862]; BIRC6 (IntAct/BioGRID) [PMID 30021884]; BRD4 (BioGRID) [PMID 32416067]; C2CD3 (IntAct/BioGRID) [PMID 30021884]; CBL (BioGRID) [PMID 36470425]; CDK2 (BioGRID) [PMID 21319273]; CDK5RAP2 (BioGRID) [PMID 29162697]; CFAP300 (IntAct/BioGRID) [PMID 30021884]; CHD3 (BioGRID) [PMID 28977666]; CHD4 (BioGRID) [PMID 28977666]; COIL (IntAct/BioGRID) [PMID 30021884]; CUL4B (BioGRID) [PMID 28225217]; CYLD (BioGRID) [PMID 27591049]; DDX3X (IntAct) [PMID 22810585]; DNAH5 (IntAct/BioGRID) [PMID 30021884]; EEF1A1 (IntAct/BioGRID) [PMID 30021884]; ELK4 (IntAct/BioGRID) [PMID 31980649]; ESR2 (IntAct/BioGRID) [PMID 21951318]; EZH2 (BioGRID) [PMID 36517590]; FBP1 (BioGRID) [PMID 32041737]; FH (IntAct/DIP/BioGRID) [PMID 26237645].
H2AC12 interacts with H1-0 (IntAct/BioGRID) [PMID 30021884]; H1-1 (IntAct/BioGRID) [PMID 30021884]; H1-10 (IntAct/BioGRID) [PMID 30021884]; H1-2 (IntAct/BioGRID) [PMID 30021884]; H1-5 (IntAct/BioGRID) [PMID 30021884]; H2AZ1 (DIP) [PMID 26237645]; H2BC10 (DIP) [PMID 26237645]; H2BC12L (IntAct/BioGRID) [PMID 30021884]; H2BC3 (DIP) [PMID 26237645]; H2BC4 (DIP) [PMID 26237645]; H2BC6 (DIP) [PMID 26237645]; H2BC7 (DIP) [PMID 26237645]; H2BC8 (DIP) [PMID 26237645]; H2BC9 (IntAct/BioGRID) [PMID 30021884]; H3-3A (DIP) [PMID 26237645]; H3-3B (DIP) [PMID 26237645]; H3-4 (IntAct/BioGRID) [PMID 30021884]; H3-7 (BioGRID) [PMID 30021884]; H3C13 (IntAct) [PMID 30021884]; H3C14 (IntAct) [PMID 30021884]; H3C15 (IntAct) [PMID 30021884]; H4C1 (IntAct/DIP) [PMID 26237645, 30021884]; H4C11 (IntAct/DIP) [PMID 26237645, 30021884]; H4C12 (IntAct/DIP) [PMID 26237645, 30021884]; H4C13 (IntAct/DIP) [PMID 26237645, 30021884].
H2AC12 interacts with H4C14 (IntAct/DIP) [PMID 26237645, 30021884]; H4C15 (IntAct/DIP) [PMID 26237645, 30021884]; H4C16 (IntAct/DIP) [PMID 26237645, 30021884]; H4C2 (IntAct/DIP) [PMID 26237645, 30021884]; H4C3 (IntAct/DIP) [PMID 26237645, 30021884]; H4C4 (IntAct/DIP) [PMID 26237645, 30021884]; H4C5 (IntAct/DIP) [PMID 26237645, 30021884]; H4C6 (IntAct/DIP) [PMID 26237645, 30021884]; H4C8 (IntAct/DIP) [PMID 26237645, 30021884]; H4C9 (IntAct/DIP) [PMID 26237645, 30021884]; HEXIM1 (BioGRID) [PMID 29845934]; HMGA1 (IntAct/BioGRID) [PMID 30021884]; HMGN1 (IntAct/BioGRID) [PMID 30021884]; HMGN2 (IntAct/BioGRID) [PMID 30021884]; HNF4A (BIND) [PMID 14988562]; HNRNPD (BioGRID) [PMID 26318153]; HP1BP3 (IntAct/BioGRID) [PMID 30021884]; IGFBP3 (BioGRID) [PMID 30725116]; KPNA4 (IntAct) [PMID 22810585]; KRT17 (BioGRID) [PMID 29859926]; LARP7 (BioGRID) [PMID 29845934]; LIN28A (IntAct) [PMID 34816099]; LOXL2 (BioGRID) [PMID 31409639]; MALAT1 (BioGRID) [PMID 28973437]; MAPT (IntAct) [PMID 32812023].
H2AC12 interacts with MCM2 (BioGRID) [PMID 25963833]; MCM5 (BioGRID) [PMID 25963833]; MEPCE (BioGRID) [PMID 29845934]; METTL14 (IntAct/BioGRID) [PMID 29507755]; MOSPD2 (IntAct) [PMID 29858488]; NCBP2 (IntAct) [PMID 32960270]; NCBP3 (IntAct) [PMID 32960270]; NDN (BioGRID) [PMID 32529326]; NEK4 (IntAct/BioGRID) [PMID 25798074]; NLRP7 (BioGRID) [PMID 33838681]; NUPR1 (BioGRID) [PMID 32780723]; OLFML2B (IntAct/BioGRID) [PMID 30021884]; PINK1 (BioGRID) [PMID 31300519]; PLD4 (BioGRID) [PMID 35007762]; PPM1G (IntAct/BioGRID) [PMID 28330616]; PRG4 (IntAct/BioGRID) [PMID 30021884]; PRKCB (IntAct/BioGRID) [PMID 31980649]; RBBP5 (BioGRID) [PMID 37689310]; RFXAP (IntAct/BioGRID) [PMID 30021884]; RNF123 (BioGRID) [PMID 29676528]; RPS27A (BioGRID) [PMID 30021884]; RUFY1 (BioGRID) [PMID 36282215]; SECISBP2 (IntAct/BioGRID) [PMID 30021884]; SINHCAF (BioGRID) [PMID 22865885]; SIRT6 (BioGRID) [PMID 34244565].
H2AC12 interacts with SLFN11 (BioGRID) [PMID 33536335]; SPRTN (BioGRID) [PMID 33567341]; SUPT6H (IntAct/BioGRID) [PMID 30021884]; TANC1 (IntAct/BioGRID) [PMID 30021884]; TNF (BioGRID) [PMID 27545878]; TRIM67 (BioGRID) [PMID 36215168]; TTN (IntAct/BioGRID) [PMID 30021884]; TXNRD3 (IntAct/BioGRID) [PMID 30021884]; UBA52 (IntAct/BioGRID) [PMID 30021884]; UBB (BioGRID) [PMID 30021884]; UBC (BioGRID) [PMID 30021884]; VIRMA (BioGRID) [PMID 29507755]; ZRANB1 (BioGRID) [PMID 35944360].